Organism: Rattus norvegicus
Source: Gene Ontology annotations
Aspect: biological process
Evidence codes: IMP mutant phenotype; ISO sequence orthology

Genes annotated directly (3):
- Dnm1l (dynamin 1-like): involved in, IMP PMID:23792689
- Nlgn1 (neuroligin 1): involved in, IMP PMID:19628693; ISO
- Slc4a8 (solute carrier family 4 member 8): acts upstream of or within, ISO

Further genes annotated to more specific terms (3):
- Ppp3ca (protein phosphatase 3 catalytic subunit alpha)
- Syt1 (synaptotagmin 1)
- Cacna1b (calcium voltage-gated channel subunit alpha1 B)

GO term: positive regulation of synaptic vesicle exocytosis
Any process that activates or increases the frequency, rate or extent of synaptic vesicle exocytosis.
Identifier: GO:2000302
Parent terms: is a positive regulation of neurotransmitter secretion; is a positive regulation of regulated secretory pathway; is a regulation of synaptic vesicle exocytosis
Regulates: positively regulates synaptic vesicle exocytosis
Child terms with annotated genes: positive regulation of calcium ion-dependent exocytosis of neurotransmitter (3)
